glycogen storage disease IV
Mus musculus, Rat Genome Database disease ontology annotations

A glycogen storage disease that has material basis in homozygous or compound heterozygous mutation in the GBE1 gene, which encodes the glycogen branching enzyme, on chromosome 3p12.

Identifier: DOID:2750
Synonyms: amylopectinoses; amylopectinosis; Andersen's Disease; Andersen Disease; Brancher deficiencies; Brancher Deficiency
Parent terms: is a autosomal recessive disease; is a glycogen storage disease
Child terms with annotated genes: GSD IV, Classic Hepatic (1); GSD IV, Neuromuscular Form, Fatal Perinatal (1); GSD IV, combined hepatic and myopathic (1); Familial Cirrhosis with Deposition of Abnormal Glycogen (2)
Evidence codes: IAGP association of genotype and phenotype; IDA direct assay; ISO sequence orthology

Genes annotated directly (4):
- Rbck1 (RanBP-type and C3HC4-type zinc finger containing 1): ISO from ClinVar
- Gbe1 (1,4-alpha-glucan branching enzyme 1): IAGP from MouseDO; ISO from CTD; ISO from OMIM; 2 more
- Gaa (glucosidase, alpha, acid): ISO from ClinVar PMID:11071489 | treatment, IDA PMID:27747161
- Pfkm (phosphofructokinase, muscle): ISO from CTD PMID:30792690
